# pICln-Sm protein complex

Organism: Candida albicans SC5314
Source: Gene Ontology annotations
Aspect: cellular component
Evidence codes: IBA biological aspect of ancestor

A protein complex that contains pICln (CLNS1A) and several Sm proteins, including SmD1, SmD2, SmE, SmF, and SmG.

Genes annotated directly: part of, IBA (4):
CAALFM_C503110CA, SMD2, SME1, SMD1

Identifier: GO:0034715
Synonyms: 6S pICln complex
Parent terms: is a Sm-like protein family complex; part of cytoplasm
